RBM15
Homo sapiens, miEAA, NPInter mature

microRNAs (40):
hsa-miR-1183, hsa-miR-1238-3p, hsa-miR-1301-3p, hsa-miR-15a-3p, hsa-miR-15b-3p, hsa-miR-16-1-3p, hsa-miR-186-3p, hsa-miR-195-3p, hsa-miR-3065-3p, hsa-miR-3133, hsa-miR-3143, hsa-miR-3163, hsa-miR-32-3p, hsa-miR-339-3p, hsa-miR-371a-3p, hsa-miR-373-3p, hsa-miR-374a-3p, hsa-miR-374b-3p, hsa-miR-424-3p, hsa-miR-4261, hsa-miR-4267, hsa-miR-4326, hsa-miR-494-3p, hsa-miR-495-3p, hsa-miR-497-3p,
hsa-miR-503-5p, hsa-miR-518a-3p, hsa-miR-518b, hsa-miR-518c-3p, hsa-miR-518d-3p, hsa-miR-543, hsa-miR-548b-3p, hsa-miR-548n, hsa-miR-616-3p, hsa-miR-646, hsa-miR-651-5p, hsa-miR-670-3p, hsa-miR-7-1-3p, hsa-miR-7-2-3p, hsa-miR-888-3p
